GO Molecular Function Annotations 2015
Organism: Homo sapiens
Source: Harmonizome

## hepatocyte growth factor binding
Interacting selectively and non-covalently with a hepatocyte growth factor. (Gene Ontology, GO_0036458)
Genes: SRPX2

## death effector domain binding
Interacting selectively and non-covalently with a DED domain (death effector domain) of a protein, a homotypic protein interaction module composed of a bundle of six alpha-helices that is related in structure to the death domain (DD). (Gene Ontology, GO_0035877)
Genes: CASP10, CASP8, CFLAR, FADD

## u4 snrna binding
Interacting selectively and non-covalently with the U4 small nuclear RNA (U4 snRNA). (Gene Ontology, GO_0030621)
Genes: DDX39B, SNU13, PRPF4, SART3

## carbohydrate response element binding
Interacting selectively and non-covalently with the carbohydrate response element (ChoRE) found in the promoters of genes whose expression is regulated in response to carbohydrates, such as the triglyceride synthesis genes. (Gene Ontology, GO_0035538)
Genes: MLXIPL

## interleukin-10 receptor binding
Interacting selectively and non-covalently with the interleukin-10 receptor. (Gene Ontology, GO_0005141)
Genes: IL10

## interleukin-6 receptor binding
Interacting selectively and non-covalently with the interleukin-6 receptor. (Gene Ontology, GO_0005138)
Genes: ADAM17, CNTF, ERAP1, IL6, IL6R, IL6ST

## vitamin e binding
Interacting selectively and non-covalently with vitamin E, tocopherol, which includes a series of eight structurally similar compounds. Alpha-tocopherol is the most active form in humans and is a powerful biological antioxidant. (Gene Ontology, GO_0008431)
Genes: AFM, SEC14L2, TTPA

## steroid hormone binding
Interacting selectively and non-covalently with a steroid hormone. (Gene Ontology, GO_1990239)
Genes: ATP1A1, ATP1A2, ATP1A3, NR3C1

## opsin binding
Interacting selectively and non-covalently with an opsin, any of a group of hydrophobic, integral membrane glycoproteins located primarily in the disc membrane of rods or cones, involved in photoreception. (Gene Ontology, GO_0002046)
Genes: ARR3, IFT20, SAG

## acetylesterase activity
Catalysis of the reaction: an acetic ester + H2O = an alcohol + acetate. (Gene Ontology, GO_0008126)
Genes: SIAE

## cuprous ion binding
Interacting selectively and non-covalently with cuprous ion, copper(1+). (Gene Ontology, GO_1903136)
Genes: PARK7

## dna ligase activity
Catalysis of the formation of a phosphodiester bond between the 3'-hydroxyl group at the end of one DNA chain and the 5'-phosphate group at the end of another. This reaction requires an energy source such as ATP or NAD+. (Gene Ontology, GO_0003909)
Genes: LIG1, LIG3, LIG4

## brain-derived neurotrophic factor binding
Interacting selectively and non-covalently with brain-derived neurotrophic factor. (Gene Ontology, GO_0048403)
Genes: HAP1, NTRK2

## bh3 domain binding
Interacting selectively and non-covalently with the BH3 domain of a protein of the Bcl-2 family. The BH3 domain is a potent death domain and has an important role in protein-protein interactions and in cell death. (Gene Ontology, GO_0051434)
Genes: BAX, BCL2, BCL2L1, MCL1

## fucokinase activity
Catalysis of the reaction: L-fucose + ATP = beta-L-fucose 1-phosphate + ADP + 2 H(+). (Gene Ontology, GO_0050201)
Genes: FCSK

## fatty acid derivative binding
Interacting selectively and non-covalently with fatty acid derivative. (Gene Ontology, GO_1901567)
Genes: ALOX5AP, OXER1, PPARG, S100A8, S100A9, STX3

## pyrimidine nucleoside binding
Interacting selectively and non-covalently with a pyrimidine nucleoside, a compound consisting of a pyrimidine base linked either to ribose or deoxyribose. (Gene Ontology, GO_0001884)
Genes: HSP90AB1, MTPAP

## alpha-2a adrenergic receptor binding
Interacting selectively and non-covalently with an alpha-2A adrenergic receptor. (Gene Ontology, GO_0031694)
Genes: ADRA2C, ADRB1, GRK2, APLP1, UCHL1

## acrosin binding
Interacting selectively and non-covalently with acrosin, a protein that is found in the acrosomes of sperm and possesses protease and carbohydrate binding activities. (Gene Ontology, GO_0032190)
Genes: SERPINA5, ZP2, ZP3, ZP4

## zymogen binding
Interacting selectively and non-covalently with a zymogen, an enzymatically inactive precursor of an enzyme that is often convertible to an active enzyme by proteolysis. (Gene Ontology, GO_0035375)
Genes: DMBT1

## calcium oxalate binding
Interacting selectively and non-covalently with calcium oxalate, CaC2O4, a salt of oxalic acid. In animals, it may be excreted in urine or retained in the form of urinary calculi. (Gene Ontology, GO_0046904)
Genes: AMBP

## angiostatin binding
Interacting selectively and non-covalently with angiostatin, a proteolytic product of plasminogen or plasmin containing at least one intact kringle domain, and which is an inhibitor of angiogenesis. (Gene Ontology, GO_0043532)
Genes: AMOT, ATP5IF1

## deoxyribonucleotide binding
Interacting selectively and non-covalently with a deoxyribonucleotide, any compound consisting of a deoxyribonucleoside that is esterified with (ortho)phosphate or an oligophosphate at any hydroxyl group on the deoxyribose moiety. (Gene Ontology, GO_0032552)
Genes: DCTPP1, ERCC3, HSP90AB1, SAMHD1, ST13, TREX1

## toxin receptor binding
Interacting selectively and non-covalently with a toxin receptor, a receptor for substances that cause injury to living organisms. (Gene Ontology, GO_0050827)
Genes: ATN1

## g-protein gamma-subunit binding
Interacting selectively and non-covalently with a G-protein gamma subunit. (Gene Ontology, GO_0031682)
Genes: GNB5

## phosphopentomutase activity
Catalysis of the reaction: D-ribose 1-phosphate = D-ribose 5-phosphate. (Gene Ontology, GO_0008973)
Genes: PGM2

## imidazolonepropionase activity
Catalysis of the reaction: (S)-3-(4-oxo-4,5-dihydro-1H-imidazol-5-yl)propanoic acid + H(2)O = N-formimidoyl-L-glutamate + H(+). (Gene Ontology, GO_0050480)
Genes: AMDHD1

## fha domain binding
Interacting selectively and non-covalently with a FHA domain of a protein. The FHA domain is a phosphopeptide recognition domain found in many regulatory proteins, and consists of approximately 80-100 amino acid residues folded into an 11-stranded beta sandwich. (Gene Ontology, GO_0070975)
Genes: MDC1

## unmethylated cpg binding
Interacting selectively and non-covalently with unmethylated CpG motifs. Unmethylated CpG dinucleotides are often associated with gene promoters. (Gene Ontology, GO_0045322)
Genes: CXXC1, DNMT3A, DNMT3B, KDM2A, KMT2A

## interleukin-12 receptor binding
Interacting selectively and non-covalently with the interleukin-12 receptor. (Gene Ontology, GO_0005143)
Genes: IL12A, IL12B, IL12RB1, IL23R, JAK2

